PMC9633745-mmc3.xlsx-Table S2-Down-regulated In MSC-2
Homo sapiens, Enrichr library Rummagene signatures

Study: PMC9633745
Set type: gene sets mined from supplementary tables of open-access papers
Resource: https://rummagene.com/

Labelled down (250):
ABI3BP, ACAN, ACKR3, ACTA2, ACTB, ADAM9, ADGRL2, AFAP1, AKAP12, ALCAM, ALDH1A3, AMOTL2, ANGPTL4, ANKRD1, ANXA2, ANXA2P2, AREG, ARHGAP29, ARPC5, ASAP2, ASNS, ATP1B1, AVPI1, AXL, B4GALT4,
BDNF, BEX1, BEX2, BMPER, CACNA2D1, CALD1, CALM2, CAP1, CAP2, CAV1, CAV2, CAVIN1, CCN1, CCN2, CCND1, CD248, CD55, CD9, CDA, CDC42EP2, CDC42EP3, CDH2, CDH6, CDK6, CHAC1,
CKB, CLIC3, CLIC4, CMKLR2, CNN1, COL11A1, COL4A1, COXFA4L2, CPA4, CPED1, CRABP2, CRHBP, CRIM1, CSRP1, CTNNAL1, CXCL5, CXCL6, DDAH1, DHRS9, DIAPH3, DKK1, DLC1, DRAP1, DSP, EBF2,
EFNB2, ELN, EMP3, ENC1, ENDOD1, ERCC6, ESM1, FAM107B, FAM180A, FBN1, FERMT2, FGF1, FHL1, FJX1, FLNB, FMN2, FST, GBE1, GBP1, GBP2, GBP3, GNPNAT1, GPRC5A, GRB14, GREM1,
GREM2, HERC4, HHIP, HRCT1, IGFBP1, IGFBP5, IPO5, ITGA6, ITGA7, ITGBL1, JAG1, JCAD, KCNQ5, KLF4, KRT14, KRT16, KRT18, KRT19, KRT7, KRTAP1-1, KRTAP1-3, KRTAP1-4, KRTAP1-5, LGMN, LIMS2,
LMO7, LOX, LOXL2, LOXL4, LPCAT4, LY6K, MAP1B, MEOX2, MEST, METRNL, MFAP5, MGLL, MMP16, MOXD1, MSRB3, MTHFD2, MYADM, MYL12A, MYL12B, MYL9, NCKAP5, NEFM, NEK7, NEXN, NMT2,
NPR3, NRXN3, NTN4, ODC1, PALLD, PAMR1, PAWR, PCOLCE2, PDE1C, PDLIM5, PEA15, PEAR1, PERP, PHLDA2, PLAT, PLK2, PLS3, PLXNA2, PNP, PPP1R14A, PPP1R3C, PRELP, PRSS1, PRSS2, PRSS23,
PRSS3, PRSS3P2, PSAT1, PSPH, PTGER1, PTHLH, PTX3, RAB3B, RALGPS2, RAMP1, RGMB, RGS4, RIMS1, RPS6KA2, RRAS2, RTN4, S100A10, S100A16, S100A4, SCRG1, SCUBE3, SEMA3A, SEMA3C, SERPINB2, SERPINE1,
SERPINE2, SFRP1, SGMS2, SH2D4A, SIX2, SLC12A6, SLC25A4, SLC38A1, SLIT3, SMURF2, SPTBN1, SPX, SRGN, STC2, SVIP, SYNE1, TAGLN, TBC1D2, TFPI2, TGM2, THSD4, THY1, TIMP3, TINAGL1, TMEM171,
TMEM47, TMSB4X, TNFAIP3, TNFRSF11B, TNFRSF12A, TNXA, TNXB, TPM1, TPM2, TRIB3, TRNP1, TSLP, TUBA1A, TUBA1B, TUBA1C, TUBB, TUBB2A, TUBB4B, TUBB6, UACA, UGDH, VCAN, VEGFC, VSIR, WDR1
